Drug Hypersensitivity Syndrome
Homo sapiens, Enrichr library PhenGenI Association 2021

Set type: genes mapped to variants associated with a trait
Resource: https://www.ncbi.nlm.nih.gov/gap/phegeni

Genes (28):
- DHFRP2 (dihydrofolate reductase pseudogene 2)
- DLX5 (distal-less homeobox 5)
- FGFR3P1 (fibroblast growth factor receptor 3 pseudogene 1)
- FZD4 (frizzled class receptor 4)
- GPSM3 (G protein signaling modulator 3)
- HCG20 (HLA complex group 20)
- HCG27 (HLA complex group 27)
- HCGVIII-2 (HCGVIII-2 pseudogene)
- HLA-B (major histocompatibility complex, class I, B)
- HLA-C (major histocompatibility complex, class I, C)
- HLA-S (major histocompatibility complex, class I, S (pseudogene))
- HLA-X (major histocompatibility complex, class I, X (pseudogene))
- HNRNPCP8 (heterogeneous nuclear ribonucleoprotein C pseudogene 8)
- LINC00243 (long independently transcribed non-coding RNA 243)
- LINC01149 (long independently transcribed non-coding RNA 1149)
- LOC101929072
- MICA (MHC class I polypeptide-related sequence A)
- MICF (MHC class I polypeptide-related sequence F (pseudogene))
- MUC22 (mucin 22)
- NAP1L1P1 (nucleosome assembly protein 1 like 1 pseudogene 1)
- PSORS1C3 (psoriasis susceptibility 1 candidate 3)
- RPUSD4 (RNA pseudouridine synthase D4)
- SDHAF3 (succinate dehydrogenase complex assembly factor 3)
- SGCZ (sarcoglycan zeta)
- TNXB (tenascin XB)
- TSBP1 (testis expressed basic protein 1)
- USP8P1 (USP8 pseudogene 1)
- WASF5P (WASP family member 5, pseudogene)
